5-methyltetrahydropteroyltriglutamate-homocysteine S-methyltransferase activity
Pseudomonas aeruginosa PAO1, Gene Ontology annotations

Catalysis of the reaction: 5-methyltetrahydropteroyltri-L-glutamate + L-homocysteine = L-methionine + tetrahydropteroyltri-L-glutamate.

Identifier: GO:0003871
Synonyms: cobalamin-independent methionine synthase activity
Parent terms: is a S-methyltransferase activity
Aspect: molecular function
Evidence codes: IBA biological aspect of ancestor; IEA electronic annotation

Genes annotated directly (1):
- metE (5-methyltetrahydropteroyltriglutamate--homocysteine methyltransferase): enables, IEA; IBA
